Gene set: retinal cancer
Species: Homo sapiens
Database: Harmonizome dataset DISEASES Text-mining Gene-Disease Association Evidence Scores
Set type: disease
Association: gene-disease associations from automated text-mining of biomedical literature
Measurement: association by text-mining

Genes (618):
RB1, CDK4, CDK2, CCND1, TP53, CDKN2A, CDKN1A, CDK6, E2F4, RBL2, CDKN1B, E2F3, ESD, E2F1, CCND3, MDM2, CDK1, TICAM2, CCND2, PCNA, E2F5, RBBP4, AKT1, MYBL2, CDC25A,
TGFB1, ID2, HRAS, HDAC1, FOS, AK6, RCC1, SKP2, CASP3, JUN, MYC, MYOD1, PARP1, CCNB1, BDP1, BAX, H3-3A, H3-3B, H3-7, CDK7, HDAC9, SMARCA4, CDK9, PTPA, KDM5A,
ESCO2, CDKN2C, E2F6, CCNE1, CDKN2D, CIB1, ENO2, PSMD10, SAG, ESR1, ARID4A, MYCN, SMARCA2, CCNA2, DHFR, GTF2B, CDKN1C, CHKA, KIF14, PPP1CA, PTEN, LGALS4, EGFR, MCM7, MYOG,
HBP1, VSX2, RBP3, CHEK1, E2F7, CDC6, EP400, RFC5, AHR, CDK5, DEK, RFC3, GLB1, BIRC5, TRRAP, CCNE2, RFC4, TEN1, RBAK, ATM, MDM4, MTOR, SUV39H1, DNMT1, H4C9,
H4C2, H4C1, H4C6, H4C5, H4C4, H4C12, H4C8, H4C11, GABPB1, H4C15, H4C3, H4C14, RPS6KB1, H4C16, H4C13, ERBB2, MAPK3, BCL2L1, RBL1, LIN9, ZHX2, E2F8, SMYD2, KRAS, TRIP11,
CCNH, SRC, RFC1, PPARG, YY1, CRYAA, LIN54, GSTA3, KIF13A, DDX1, GSTA2, GSTA4, RBBP9, RPL34, GSTA1, SPHAR, RBBP6, GSK3B, CDKN2B, AR, BRCA1, CDH1, DGKZ, IGF1, TBP,
LIN52, PRDM2, UHRF1, XPO1, NGF, TCF3, LMNA, PHB1, SP1, CDC25C, MKI67, CRX, NRAS, PIK3R3, GADD45A, CCNDBP1, TERT, ID1, MORF4, RFC2, BRCA2, NCAPD3, USP4, CCNT2, MCM2,
CDH11, KAT2B, SAP30, FGF2, CASP8, TFDP1, THOC1, H2AX, MRFAP1, PRKN, GRWD1, ERBB3, WT1, HSPA8, CDT1, TAF8, SNW1, KDM6A, BCL2, DNTT, DNMT3B, EIF4EBP1, ZNF266, SYP, SMARCB1,
CR1, PPP2CA, TYMS, FGF1, MYB, ECT2, STAT3, TNS1, AURKB, PAX6, BANF1, NDN, INSM1, SMARCA1, ANP32A, CD34, SMYD1, RHO, CSNK2A1, CCNC, CREBBP, OR2AG1, HDAC2, EPCAM, CUL7,
RBBP8, UBTF, SERPINB2, CSN1S1, MYF5, CASP9, PPM1D, ATF7, IL3, LIN37, HSP90AA1, UBR4, BMI1, XIAP, ANXA5, MECOM, APAF1, CREB1, ACTB, DDX47, RB1CC1, ABCG2, RECQL4, NUFIP1, HDAC3,
CTCF, MYCL, SMYD5, KLHL26, PIERCE1, PRB1, FBXL16, TGFB2, HIF1A, MYH10, MED4, EFNA5, MEN1, ODC1, TRIM24, NOTCH1, BBOX1, SYK, CCNG1, PPP5C, SIN3B, CUL1, E4F1, PPP1R26, FBXW8,
PPP2CB, NRL, PPP6C, ZNF226, PTGS2, UBE3A, PGR, BCL2L11, ACTG1, LIMD1, PLK1, KPNA7, SERTAD1, EZH2, TFDP2, PPP1CB, BCOR, PPP3CC, CEP350, PPP3CB, CEBPD, FNBP1, GFAP, PPP1CC, C17orf75,
PCDHA2, MCM6, FASN, PPP3CA, IL6, PPEF1, ZNF354A, SMYD3, CEBPB, RUNX2, INS, PRMT5, MAPK9, CUL2, ZNF222, MIB1, VEGFA, STAT1, CDC20, CDCA4, CD44, VDR, MAPK14, KIF20A, RNF175,
NF1, ZER1, RAC3, APC, NUCLEOLIN, IGFBP7, ZBTB5, RAC1, PDE6G, FKBP1A, MAP2, SMAD2, SKP1, ORC2, RHAG, MIR17, RASSF1, HELLS, MAPK8, GTF2I, ANAPC2, CASP7, MCM3, IGF1R, MYEF2,
PCDH8, ABCF3, RLBP1, DISP2, CDC37, CALM3, CALM2, RPS6, RET, HMGA1, TEP1, SNAPC1, CALM1, SMARCC1, TFDP3, RACGAP1, CDC45, CTCFL, LRIG2, VPS39, FHDC1, CDKN2AIP, CENPF, KDM5B, PTER,
PPP4C, B3GAT1, RACK1, PLXNB2, MNX1, IRS1, SIRT1, CDH13, FRK, TIAM1, YIPF1, DISP3, PDGFB, TP53RK, LTF, MRTFA, CD99, IFNA1, COX5A, FOXM1, PRC1, RBPJ, ID3, DYRK1A, NGFR,
SLC4A1AP, FNBP4, EVPL, JUND, DRAM1, ANK1, NFX1, PCGF2, IL2, TOP1, KATNA1, PPP1R1C, SMPD3, MYBL1, GMNN, NUMA1, AIFM1, EGR1, GRAP2, CSN2, CSF1R, RARB, SMAD7, SSBP3, GADD45G,
CDKN3, BMP2, ELK1, H3C15, H3C14, H3C13, FGF7, MMP2, IGF2, RPA2, SPI1, BCL3, E2F2, GDI2, SMC1B, NCAM1, FN1, ATF2, ITGAM, IVL, GTF2F1, UCP1, FHIT, ELF1, FOXK1,
PTCH1, KLF10, ANP32D, CIITA, NANOG, DIAPH1, RNF123, TP73, BRWD1, CDX1, CNST, FOXP2, FRS2, LMO2, RNF40, RXRA, H2BC26, MAX, H2BC18, DLG2, CDC27, TOB1, CAST, H2BC1, H2BC9,
H2BC5, C1QBP, BHLHE23, ZFPM1, GTF3C1, CDC25B, FGFR3, MITF, CGRRF1, ABCE1, TRIM15, SMAD3, CCNT1, VHL, FBXW7, H2BC4, H2BC7, PAX2, DNAJB1, COPS5, TRIM10, ESR2, BAZ1A, RBP1, REXO4,
DCAF7, TSC22D3, MAP4, PURB, CDK18, GRID2IP, PIK3CA, CDH2, NIM1K, ANP32CP, APRT, FGF3, TGFBR2, BTAF1, RCN2, IGF2R, DNAH8, RCBTB2, PPP1R9B, STC1, SLC5A6, CD40LG, ACACB, STAG3, EMD,
KDM6B, DUSP26, NPM1, DICER1, ABCF1, IKBKG, MET, ABCC4, BRD2, FASLG, THAP1, ABCC1, CD82, OIP5, CARD17P, CCNA1, RPL11, PSMD14, HDAC7, CRHR1, MIER1, DNMT3A, HSPA4, ARID4B, MPRIP,
CDK8, TRIM26, KAT5, FOXK2, PCGF1, NCOR1, USP39, NUP153, SNIP1, TFAP2B, CFAP20, SMAD4, DISP1, HMGA2, ID4, OSM, OGFR, ZBTB7A, CDC42, HLA-G, RASSF8, SRGAP1, AURKA, KPNA2, BHLHE40,
CAT, TOPBP1, OTX2, GREM2, PIDD1, STK11, ERAS, TP63, ASS1, S100A9, CXCR4, MPO, PVALB, MLX, ASPN, NDP, BPIFA1, PER3, CXCL12, MMD, CD2, NDUFS3, LCK, ABCC2, LYZ,
SCN10A, ARHGAP32, PER2, F8, KRT18, MSH2, CHGA, XPA, PER1, MAOA, FGD1, MLH1, SMUG1, SRY, NME4, NME3, TSC2, FGFR2
